Organism: Homo sapiens
Source: ChEA3 tissue library, upper GI
Content: genes co-expressed with the factor in samples of this tissue

Co-expressed genes (300):
HNRNPA1P54, CACNA1A, SSH1, ZNHIT1, MTHFD2P1, PDGFA, L2HGDH, DPPA4, SDC3, RP11-113I24.1, CTD-2062F14.2, TTC7B, TIMM50, NPM1P40, GPR85, CHST12, CHST5, SCIN, KCNJ3, PCDHB1, PARD6B, PPM1N, RPGRIP1, GABBR2, LCMT2,
PRRG3, HEPACAM, SAG, ZNF397, ZNF280B, C2CD3, KCNJ15, YIPF4, DCD, FBXL18, ZNF70, GBP1P1, AC006509.7, CAMK2B, GCNT4, AC109486.1, FAM107A, PTGIR, CYP46A1, RP11-290O12.1, PGBD4, UBTFL9, BCDIN3D, ZNF426, CPEB1,
CNNM2, COL8A1, KLHL34, RP11-229P13.2, FBXO15, DCUN1D3, AC008810.1, AL135745.1, FGF23, AC008914.1, SCYL3, RIC8B, RP11-325O24.5, TRABD2A, CFAP69, GPM6A, OPHN1, TMTC3, MYOG, ZNF26, IL5RA, TTC39C, MTND1P23, USP8, BTBD9,
SENP2, SYT14, ASB3, GNRHR2, MLLT3, GDPGP1, CARD8, RP11-354K4.1, KAT6A, BICC1, EFR3B, BTN3A2, HSPA4, RILPL1, NABP1, WNT3, SHOX, SRGAP2B, FSIP2, CLN5, PLD5, SRGAP1, KLLN, SLC2A4, TTC39B,
TPH1, CFAP54, TMEM212, MMAB, CNKSR2, SPATA17, ADAM32, FADS3, SLC3A1, LMOD3, ZNF268, TFDP2, RP11-93O17.2, MSR1, A1BG, RIT1, TRIM72, ZNF302, SLC60A2P1, SRD5A1, ZNF100, CD47, MAFF, MIX23, REL,
SCLY, WDPCP, ATP5F1A, MMS22L, IGHVII-30-43, FAM228B, ACBD7, PPM1K, ARHGEF26, NTNG1, FGF8, TRIM41, RP11-749H20.3, MAB21L3, ORC6, RP11-694O4.1, MIA2, SPTLC3, ZC3H11D, FCRL5, WIPF3, APOOL, FGF12, RP11-617J18.1, MRPS23,
MCF2L2, MTO1, NEUROD2, PCNX2, CUL4AP1, MIXL1, ASTN2, CCDC122, RP11-484L7.1, AC131056.6, SINHCAFP3, CCDC144BP, CDH6, ME2, RP11-24B13.2, PLCE1, RGS12, HLA-DQA1, CCNI2, ZBTB20, TMEM45A, RPSAP48, GJD2, KYNU, RP11-628J14.1,
AVL9, RIC3, FOXP1, TRAPPC3L, SOX11, ZNF414, APOBEC3D, GRIN2A, GPALPP1, OSBPL6, GTF2IP13, RP4-569D19.5, PCDHA4, HMGN1P14, KAT7, PLA2R1, ZSWIM1, SLC24A2, PLA2G4C, ITGAX, ATAD3C, SPP2, PLEKHA3, SLX4IP, NCALD,
PCDHGA10, RBM22P2, TOX4, BMPR1B, CCDC169, RNASEH2B, MED19, SLC30A7, SIX3, PPARA, ANK3, CCNDBP1, FBXO33, SLC13A5, KPNA5, PARP15, GPR137C, CDIN1, KARS1P3, ZNF7, CYP4F9P, SULT1A1, NR6A1, ZNF121, PSMB9,
MTRFR, KLRD1, RPAP2, RP11-126M14.1, RP11-179A10.2, SLC25A45, IREB2, TMEM106B, LRRC69, HS3ST1, ASB8, Z97634.3, WDR43, HTN1, XAF1, FAM241A, COX7B, SHISA9, GSTM3, EMX2, CYSLTR1, TTPAL, RP3-428A13.1, LPAL2, ZNF83,
CADPS, CCL5, TTC19, AC073476.1, MIPOL1, EEF1A1P31, DPP6, SLC35E3, CRB1, OR4N2, CPB1, LCLAT1, SPATA4, PIAS2, OR13C5, UBE2W, UBXN6, LINC02898, NMD3, NEDD4, GOLGA8G, MINAR2, ERCC4, MYO15A, AF111168.1,
TFPI, KRT18P35, GOLGA8EP, RP5-994D16.11, SENP5, ATXN3, IFI44L, RP11-38O23.4, GIGYF1, ADAM17, POTEC, USF1, LRTM1, ADAMTSL3, NUDT6, PUS7L, RAD51C, REX1BD, ZBTB8A, ZNF37BP, RP11-111M22.2, OR9Q1, REXO1L6P, ZNF688, ERVW-1

Transcription factor: ZNF527 (zinc finger protein 527)
